# postsynaptic specialization

Organism: Gallus gallus
Source: Gene Ontology annotations
Aspect: cellular component
Evidence codes: IBA biological aspect of ancestor; IEA electronic annotation

A network of proteins within and adjacent to the postsynaptic membrane. Its major components include neurotransmitter receptors and the proteins that spatially and functionally organize them such as anchoring and scaffolding molecules, signaling enzymes and cytoskeletal components.

Genes annotated directly (5):
- DLGAP3 (DLG associated protein 3): is active in, IBA; IEA
- LHFPL4 (LHFPL tetraspan subfamily member 4): is active in, IEA
- INSYN1 (inhibitory synaptic factor 1): is active in, IEA
- DMD (dystrophin): is active in, IEA
- DLGAP4 (DLG associated protein 4): is active in, IBA; IEA

Genes annotated directly: is active in, IBA (4):
ARHGEF9 DLGAP1 DLGAP2 GPHN

Further genes annotated to more specific terms (217):
A0A8V0X3V8, A0A8V0XYT9, A0A8V0YC00, A0A8V0Z6U3, A0A8V0ZAK7, ABHD17B, ABHD17C, ABLIM1, ABR, ADAM10, ADAM22, ADCY1, ADCY8, ADD1, ADD2, ADD3, ADGRA1, ADGRB3, AKAP5, ALS2, ANP32E, ARC, ARHGAP33, ARHGAP44, ATP1A1,
ATP2B2, ATP7A, BCR, BMPR2, BNIP3, BSN, CABP1, CABP2, CACNA1C, CACNG2, CACNG3, CACNG4, CALN1, CAMK1, CAMK2D, CAMK2G, CAMK2N1, CAPZB, CHRNA1, CHRNA10, CHRNB2, CHRNB4, CHRND, CHRNG, CLSTN1,
CLSTN3, CNKSR2, COMT, COX16, CRTAC1, CSMD2, CTNNB1, DAGLA, DAPK1, DBNL, DGCR8, DISC1, DLG1, DLG2, DLG3, DLG5, DMTN, DNAJC6, DROSHA, DTNBP1, DVL1, EGLN1, EIF3A, ELFN1, ELFN2,
EPS8, ERBB4, FAM81A, FBXO45, FGF22, FYN, GABRA1, GABRA6, GABRB3, GABRG2, GAP43, GLRA1, GLRA3, GLRB, GOPC, GPER1, GPR158, GRIA1, GRIA2, GRIA4, GRID1, GRID2, GRIK1, GRIK3, GRIK4,
GRIN1, GRIN2B, GRIN2C, GRIN3A, GRIN3B, GRM1, GRM3, GRM5, GSG1L, HMP19, HOMER1, HOMER2, HOMER3, HSPA8, IGSF9B, INPP4A, INSYN2A, IQSEC1, IQSEC3, ITPR1, KALRN, KBP, KCNAB2, KCND2, KCNT1,
KLHL17, KPNA1, LOC107049953, LOC107054133, LRFN2, LRFN5, LRRC4C, LRRC7, LRRTM1, LRRTM2, LRRTM3, MAP1A, MAP1B, MAP2, MAPKAPK3, MIB1, MKLN1, MPDZ, MYO6, NCS1, NECTIN3, NEFH, NETO1, NETO2, NEURL1,
NGFR, NOS1, NOTCH1, NPTN, NTM, NTRK2, OPCML, PAK2, PAK6, PALM, PARK2, PCLO, PICK1, PLEKHA5, PLPPR4, PPP1R19B, PPP1R19L, PPP1R9A, PRICKLE1, PRR7, PSD, PTEN, PTK2B, PTPRD, PTPRO,
PTPRS, RAPSN, RGS14, RGS7BP, RGS9, RPL12, RPL14, RPL6, RPL7, RPL8, RPLP0, RPS13, RTN1, SAMD14, SCRIB, SEMA4B, SH2D5, SHANK2, SHANK3, SHISA6, SHISA8, SHISA9, SIGMAR1, SLC12A5, SLC8A2,
SLITRK1, SLITRK5, SORCS3, SPTBN1, SRCIN1, SRGAP2, SYN2, SYNDIG1, SYT11, TANC1, TRAPPC4, TSC2, UBE3B, USP8, VANGL2, VHL, VPS35

Identifier: GO:0099572
Parent terms: is a organelle; part of postsynapse
Child terms with annotated genes: postsynaptic density (201); postsynaptic specialization, intracellular component (7); postsynaptic specialization of symmetric synapse (1); postsynaptic specialization membrane (90)
